Organism: Canis lupus familiaris
Source: Gene Ontology annotations
Aspect: biological process
Evidence codes: IBA biological aspect of ancestor; IEA electronic annotation; ISS sequence or structural similarity

Genes annotated directly (2):
- RAB10 (RAB10, member RAS oncogene family): involved in, ISS
- RAB8A (RAB8A, member RAS oncogene family): involved in, ISS

Genes annotated directly: involved in, IBA; IEA (19):
- APLP2 (amyloid beta precursor like protein 2)
- BRSK1 (BR serine/threonine kinase 1)
- CDK5 (cyclin dependent kinase 5)
- DOCK7 (dedicator of cytokinesis 7)
- ISL1 (ISL LIM homeobox 1)
- ISL2 (ISL LIM homeobox 2)
- MAP1B (microtubule associated protein 1B)
- MAP1S (microtubule associated protein 1S)
- NTNG2 (netrin G2)
- PLPPR4 (phospholipid phosphatase related 4)
- RYK (receptor like tyrosine kinase)
- SLITRK1 (SLIT and NTRK like family member 1)
- SLITRK2 (SLIT and NTRK like family member 2)
- SLITRK3 (SLIT and NTRK like family member 3)
- SLITRK5 (SLIT and NTRK like family member 5)
- SLITRK6 (SLIT and NTRK like family member 6)
- SPG11 (SPG11 vesicle trafficking associated, spatacsin)
- TRIM46 (tripartite motif containing 46)
- ZDHHC17 (zinc finger DHHC-type palmitoyltransferase 17)

Genes annotated directly: involved in, IEA (22):
SCN11A, SLITRK4, LRTM2, DCC, PITPNA, STK11, ULK1, AFG3L2, APLP1, WNT5A, NEFH, CTNNA2, NTN3, MAP1A, APP, SPAST, PRICKLE1, TAOK2, NTNG1, SEMA4A, NPR2, SSNA1

Genes annotated directly: involved in, IBA (9):
- CELSR1 (cadherin EGF LAG seven-pass G-type receptor 1)
- CELSR3 (cadherin EGF LAG seven-pass G-type receptor 3)
- ACTL8 (actin like 8)
- SMN (survival motor neuron)
- ACTG1 (actin gamma 1)
- ACTBL2 (actin beta like 2)
- FAT4 (FAT atypical cadherin 4)
- CELSR2 (cadherin EGF LAG seven-pass G-type receptor 2)
- RAB3A (RAB3A, member RAS oncogene family)

Further genes annotated to more specific terms (147):
FZD3, PPP1R8, A0A8I3S197, SEMA3C, ARHGAP35, SEMA6B, ROBO1, SEMA4G, TUBB3, LAMB1, NFASC, UNC5A, NTRK1, SMO, MDGA2, SLIT3, NFIB, A0A8I3RV69, B4GALT5, ARHGEF25, LAMA1, KALRN, C12orf57, BOC, EPHA10,
EPHA2, ENAH, IGFALS, EFNA5, SEMA3D, PTPRH, NRP2, A0A8I3Q597, CNTN1, TENM4, UNC5C, SEMA3B, SEMA3E, EDN1, CNTN6, ROBO4, CSF1R, OTX2, EPHB1, SEMA6A, PTK7, SEMA4C, LAMA3, CNTN4, EPHB3,
LOC119881742, MYCBP2, GAP43, SEMA3F, HMCN1, BSG, DSCAM, EFNA1, EDNRA, SEMA4F, DRAXIN, SZT2, MYOT, ARK2C, SLIT2, COBL, SPEGNB, FLRT3, SEMA7A, A0A8I3RVQ1, TENM2, CNTN3, EPHA3, PTPRO, EFNB2,
CYFIP2, C9orf72, PLXNA4, DSCAML1, PALLD, ALCAM, ULK2, EPHB6, LAMB4, EPHA4, VASP, EFNB3, EFNA3, NPTN, EPHA5, MDGA1, NRCAM, DAG1, NTN4, A0A8I3S159, CNTN2, SDK2, NOTCH1, SEMA3A, SEMA4D,
BDNF, EPHA7, TENM3, SEMA5A, UNC5B, PTPRJ, EPHA1, LHX1, LAMA2, FOXB1, MUSK, SEMA5B, A0A8I3NQL9, SLIT1, LAMB3, NELL2, CNTN5, NPTX1, SEMA6C, GDNF, SEMA4B, NTN1, LAMC3, UNC5D, SEMA6D,
LAMC2, SEMA3G, NTN5, EPHB4, TRIO, EPHA8, EPHB2, KIFBP, RAC1, LAMB2, NEO1, NRP1, LGI1, PLXNA3, EFNA2, RIC1, LAMC1, EFNA4, NOTCH2, CDK5R1, EFNB1, CHN1

GO term: axonogenesis
De novo generation of a long process of a neuron, including the terminal branched region. Refers to the morphogenesis or creation of shape or form of the developing axon, which carries efferent (outgoing) action potentials from the cell body towards target cells.
Identifier: GO:0007409
Synonyms: axon morphogenesis; neuron long process generation
Parent terms: is a neuron projection morphogenesis; part of cell morphogenesis involved in neuron differentiation; part of axon development
Child terms with annotated genes: axon guidance (140); axon target recognition (1); central nervous system neuron axonogenesis (9); collateral sprouting (3); axon extension (13); peripheral nervous system neuron axonogenesis (1); axonogenesis involved in innervation (5); axon arborization (1)
